tubulin N-terminal-methionine acetyltransferase activity
Caenorhabditis elegans, Gene Ontology annotations

Catalysis of the reaction: acetyl-CoA + N-terminal L-methionyl-[tubulin] = CoA + H+ + N-terminal N(alpha)-acetyl-L-methionyl-[tubulin]. The N-terminus of both alpha- and beta-tubulin are acetylated.

Identifier: GO:0120519
Synonyms: tubulin N-terminal N-acetyltransferase activity
Parent terms: is a protein-N-terminal amino-acid acetyltransferase activity
Aspect: molecular function
Evidence codes: IBA biological aspect of ancestor

Genes annotated directly (1):
- Y67D2.5 (N-acetyltransferase 9-like protein): enables, IBA
